Organism: Homo sapiens
Source: GenCC gene-disease validity submissions

Genes (1):
- DNMT1 (DNA methyltransferase 1): definitive (unknown, ClinGen); strong (autosomal dominant, Genomics England PanelApp); strong (autosomal dominant, Labcorp Genetics (formerly Invitae)) PMID:22328086 PMID:23904686; supportive (autosomal dominant, Orphanet) PMID:22328086

Disease: autosomal dominant cerebellar ataxia, deafness and narcolepsy
Identifier: MONDO:0011397
